# PLEKHO2

Organism: Homo sapiens
Source: Harmonizome dataset Pathway Commons Protein-Protein Interactions
Set type: interacting protein
Association: protein-protein associations from low-throughput or high-throughput protein-protein interaction data
Measurement: association by data aggregation

pleckstrin homology domain containing, family O member 2.  (NCBI Entrez Gene Database, 80301)

Genes (20):
- DCTN6 (dynactin subunit 6)
- ACTR1A (actin related protein 1A)
- DCTN4 (dynactin subunit 4)
- CAPZA1 (capping actin protein of muscle Z-line subunit alpha 1)
- CARMIL1 (capping protein regulator and myosin 1 linker 1)
- YWHAE (tyrosine 3-monooxygenase/tryptophan 5-monooxygenase activation protein epsilon)
- DCTN1 (dynactin subunit 1)
- ACTR10 (actin related protein 10)
- WASHC2C (WASH complex subunit 2C)
- WASHC5 (WASH complex subunit 5)
- UBC (ubiquitin C)
- ACTR1B (actin related protein 1B)
- CNOT1 (CCR4-NOT transcription complex subunit 1)
- SH3KBP1 (SH3 domain containing kinase binding protein 1)
- WASHC2A (WASH complex subunit 2A)
- CD2AP (CD2 associated protein)
- WASHC4 (WASH complex subunit 4)
- DCTN3 (dynactin subunit 3)
- APP (amyloid beta precursor protein)
- CNOT12 (CCR4-NOT transcription complex subunit 12)

Link: http://www.ncbi.nlm.nih.gov/gene/80301
